HIF1A (hypoxia inducible factor 1 subunit alpha) (part 5 of 5)
Homo sapiens, TFLink, small- and large-scale evidence

Targets, continued:
SPNS1, SPNS2, SPNS3, SPOCD1, SPOCK1, SPOCK2, SPOCK3, SPON2, SPOP, SPOPL, SPOUT1, SPP1, SPPL2A, SPPL2B, SPPL3, SPR, SPRED1, SPRED2, SPRED3, SPRING, SPRR1A, SPRR1B, SPRR2A, SPRR2B, SPRR2F,
SPRR2G, SPRR3, SPRTN, SPRY1, SPRY2, SPRY3, SPRY4, SPRYD3, SPRYD4, SPRYD7, SPSB1, SPSB2, SPSB3, SPSB4, SPTAN1, SPTB, SPTBN1, SPTBN2, SPTBN4, SPTBN5, SPTLC1, SPTLC2, SPTLC3, SPTSSA, SPTSSB,
SPTY2D1, SPX, SQLE, SQOR, SQSTM1, SRA1, SRARP, SRBD1, SRC, SRCAP, SRCIN1, SRD5A1, SRD5A2, SRD5A3, SREBF1, SREBF2, SREK1, SREK1IP1, SRF, SRFBP1, SRGAP1, SRGAP2, SRGAP2B, SRGAP2C, SRGAP3,
SRGN, SRI, SRM, SRMS, SRP14, SRP19, SRP54, SRP68, SRP72, SRP9, SRPK1, SRPK2, SRPRA, SRPRB, SRPX, SRPX2, SRR, SRRD, SRRM1, SRRM2, SRRM3, SRRM4, SRRM5, SRRT, SRSF1,
SRSF10, SRSF11, SRSF2, SRSF3, SRSF4, SRSF5, SRSF6, SRSF7, SRSF8, SRSF9, SRXN1, SS18, SS18L1, SS18L2, SSB, SSBP1, SSBP2, SSBP3, SSBP4, SSC4D, SSC5D, SSH1, SSH2, SSH3, SSNA1,
SSPN, SSPOP, SSR1, SSR2, SSR3, SSR4, SSRP1, SSTR1, SSTR2, SSTR3, SSTR5, SSU72, SSUH2, SSX2IP, ST13, ST14, ST20, ST3GAL1, ST3GAL2, ST3GAL3, ST3GAL4, ST3GAL5, ST3GAL6, ST6GAL1, ST6GAL2,
ST6GALNAC1, ST6GALNAC2, ST6GALNAC3, ST6GALNAC4, ST6GALNAC5, ST6GALNAC6, ST7, ST7L, ST8SIA1, ST8SIA2, ST8SIA4, ST8SIA6, STAB1, STAC, STAC2, STAC3, STAG1, STAG2, STAG3, STAM, STAM2, STAMBP, STAMBPL1, STAP2, STARD10,
STARD13, STARD3, STARD3NL, STARD4, STARD5, STARD6, STARD7, STARD8, STARD9, STAT1, STAT2, STAT3, STAT4, STAT5A, STAT5B, STAT6, STATH, STAU1, STAU2, STBD1, STC1, STC2, STEAP1, STEAP1B, STEAP2,
STEAP3, STEAP4, STEEP1, STIL, STIM1, STIM2, STIMATE, STIMATE-MUSTN1, STING1, STIP1, STK10, STK11, STK11IP, STK16, STK17A, STK17B, STK24, STK25, STK26, STK3, STK31, STK32A, STK32B, STK32C, STK33,
STK35, STK36, STK38, STK38L, STK39, STK4, STK40, STKLD1, STMN1, STMN3, STMN4, STMND1, STMP1, STN1, STOM, STOML1, STOML2, STON1, STON2, STOX1, STOX2, STPG1, STPG2, STPG4, STRA6,
STRADA, STRADB, STRAP, STRBP, STRIP1, STRIP2, STRN, STRN3, STRN4, STS, STT3A, STT3B, STUB1, STUM, STX10, STX11, STX12, STX16, STX16-NPEPL1, STX17, STX18, STX19, STX1A, STX1B, STX2,
STX3, STX4, STX5, STX6, STX7, STX8, STXBP1, STXBP2, STXBP3, STXBP4, STXBP5, STXBP5L, STXBP6, STYK1, STYX, STYXL1, SUB1, SUCLA2, SUCLG1, SUCLG2, SUCNR1, SUCO, SUDS3, SUFU, SUGCT,
SUGP1, SUGP2, SUGT1, SULF1, SULF2, SULT1A1, SULT1A2, SULT1B1, SULT1C2, SULT1C4, SULT1E1, SULT2B1, SULT4A1, SULT6B1, SUMF1, SUMF2, SUMO1, SUMO2, SUMO3, SUMO4, SUN1, SUN2, SUN3, SUOX, SUPT16H,
SUPT20H, SUPT3H, SUPT4H1, SUPT5H, SUPT6H, SUPT7L, SUPV3L1, SURF1, SURF2, SURF4, SURF6, SUSD1, SUSD2, SUSD3, SUSD4, SUSD6, SUV39H1, SUV39H2, SUZ12, SV2A, SV2B, SV2C, SVBP, SVEP1, SVIL,
SVIP, SVOP, SVOPL, SWAP70, SWI5, SWSAP1, SWT1, SYAP1, SYBU, SYCE1L, SYCE2, SYCE3, SYCP1, SYCP2, SYCP2L, SYCP3, SYDE1, SYDE2, SYF2, SYK, SYMPK, SYN1, SYN2, SYN3, SYNC,
SYNCRIP, SYNDIG1, SYNDIG1L, SYNE1, SYNE2, SYNE3, SYNE4, SYNGAP1, SYNGR1, SYNGR2, SYNGR3, SYNGR4, SYNJ1, SYNJ2, SYNJ2BP, SYNJ2BP-COX16, SYNM, SYNPO, SYNPO2, SYNPO2L, SYNPR, SYNRG, SYP, SYPL1, SYPL2,
SYS1, SYS1-DBNDD2, SYSRN, SYT1, SYT11, SYT12, SYT13, SYT14, SYT17, SYT3, SYT4, SYT5, SYT6, SYT7, SYT8, SYT9, SYTL1, SYTL2, SYTL3, SYTL4, SYTL5, SYVN1, SZRD1, SZT2, TAAR2,
TAB1, TAB2, TAB3, TAC4, TACC1, TACC2, TACC3, TACO1, TACR1, TACR2, TACSTD2, TADA1, TADA2B, TADA3, TAF1, TAF10, TAF11, TAF12, TAF13, TAF15, TAF1A, TAF1B, TAF1C, TAF1D, TAF2,
TAF3, TAF4, TAF4B, TAF5, TAF5L, TAF6, TAF6L, TAF7, TAF8, TAF9, TAF9B, TAFA1, TAFA2, TAFA3, TAFA5, TAFAZZIN, TAGAP, TAGLN, TAGLN2, TAGLN3, TAL2, TALDO1, TAMM41, TANC1, TANC2,
TANGO2, TANGO6, TANK, TAOK1, TAOK2, TAOK3, TAP1, TAP2, TAPBP, TAPBPL, TAPT1, TARBP1, TARBP2, TARDBP, TARS1, TARS2, TARS3, TAS1R1, TAS1R2, TAS1R3, TAS2R1, TAS2R14, TAS2R31, TASOR, TASOR2,
TASP1, TATDN1, TATDN2, TATDN3, TAX1BP1, TAX1BP3, TBATA, TBC1D1, TBC1D10A, TBC1D10B, TBC1D10C, TBC1D12, TBC1D13, TBC1D14, TBC1D15, TBC1D16, TBC1D17, TBC1D19, TBC1D2, TBC1D20, TBC1D22A, TBC1D22B, TBC1D23, TBC1D24, TBC1D25,
TBC1D29P, TBC1D2B, TBC1D30, TBC1D31, TBC1D32, TBC1D4, TBC1D5, TBC1D7, TBC1D8, TBC1D8B, TBC1D9, TBC1D9B, TBCA, TBCB, TBCC, TBCCD1, TBCD, TBCE, TBCEL, TBCK, TBK1, TBKBP1, TBL1X, TBL1XR1, TBL2,
TBL3, TBP, TBPL1, TBR1, TBX1, TBX10, TBX15, TBX18, TBX2, TBX3, TBX4, TBX5, TBX6, TBXA2R, TBXAS1, TBXT, TC2N, TCAF1, TCAF2C, TCAIM, TCAP, TCEA1, TCEA2, TCEA3, TCEAL1,
TCEAL2, TCEAL3, TCEAL4, TCEAL7, TCEAL8, TCEAL9, TCEANC, TCEANC2, TCERG1, TCF12, TCF15, TCF19, TCF20, TCF25, TCF3, TCF4, TCF7, TCF7L1, TCF7L2, TCFL5, TCHHL1, TCHP, TCIM, TCIRG1, TCL1B,
TCN1, TCN2, TCOF1, TCP1, TCP10L, TCP11, TCP11L1, TCP11L2, TCTA, TCTN1, TCTN2, TCTN3, TDG, TDH, TDO2, TDP1, TDP2, TDRD10, TDRD12, TDRD3, TDRD5, TDRD6, TDRD7, TDRKH, TDRP,
TEAD1, TEAD2, TEAD3, TEAD4, TEC, TECPR1, TECPR2, TECR, TEDC1, TEDC2, TEF, TEFM, TEKT1, TEKT2, TEKT3, TEKT4, TEKT5, TEKTIP1, TEKTL1, TELO2, TEN1, TENM2, TENM3, TENM4, TENT2,
TENT4A, TENT4B, TENT5A, TENT5B, TENT5C, TENT5D, TEP1, TEPSIN, TERB2, TERF1, TERF2, TERF2IP, TERT, TES, TESC, TESK1, TESK2, TESMIN, TESPA1, TET1, TET2, TET3, TEX10, TEX12, TEX14,
TEX15, TEX19, TEX2, TEX22, TEX261, TEX264, TEX30, TEX35, TEX36, TEX38, TEX44, TEX47, TEX48, TEX54, TEX55, TEX56P, TEX9, TF, TFAM, TFAP2A, TFAP2C, TFAP2D, TFAP2E, TFAP4, TFB1M,
TFB2M, TFCP2, TFCP2L1, TFDP1, TFDP2, TFE3, TFEB, TFEC, TFF1, TFF3, TFG, TFIP11, TFPI, TFPI2, TFPT, TFR2, TFRC, TG, TGDS, TGFA, TGFB1, TGFB1I1, TGFB2, TGFB3, TGFBI,
TGFBR1, TGFBR2, TGFBR3, TGFBR3L, TGFBRAP1, TGIF1, TGIF2, TGIF2-RAB5IF, TGM1, TGM2, TGM3, TGM4, TGM5, TGM7, TGOLN2, TGS1, THADA, THAP1, THAP10, THAP11, THAP12, THAP2, THAP3, THAP4, THAP5,
THAP6, THAP7, THAP8, THAP9, THBD, THBS1, THBS2, THBS3, THBS4, THEM4, THEM6, THEMIS, THEMIS2, THG1L, THNSL1, THNSL2, THOC1, THOC2, THOC3, THOC5, THOC6, THOC7, THOP1, THRA, THRAP3,
THRB, THRSP, THSD1, THSD4, THSD7A, THSD7B, THSD8, THTPA, THUMPD1, THUMPD2, THUMPD3, THY1, THYN1, TIA1, TIAL1, TIAM1, TIAM2, TICAM1, TICAM2, TICRR, TIFA, TIGAR, TIGD1, TIGD2, TIGD3,
TIGD4, TIGD5, TIGD6, TIGD7, TIMCC, TIMD4, TIMELESS, TIMM10, TIMM10B, TIMM13, TIMM17A, TIMM17B, TIMM21, TIMM22, TIMM23, TIMM23B, TIMM29, TIMM44, TIMM50, TIMM8A, TIMM8B, TIMM9, TIMMDC1, TIMP1, TIMP2,
TIMP3, TINAG, TINAGL1, TINCR, TINF2, TIPARP, TIPE1, TIPE2, TIPE3, TIPIN, TIPRL, TIRAP, TJAP1, TJP1, TJP2, TJP3, TK1, TK2, TKFC, TKT, TLCD1, TLCD2, TLCD3A, TLCD3B, TLCD4,
TLCD4-RWDD3, TLCD5, TLDC2, TLE1, TLE2, TLE3, TLE4, TLE5, TLE6, TLE7, TLK1, TLK2, TLL1, TLL2, TLN1, TLN2, TLNRD1, TLR1, TLR10, TLR2, TLR3, TLR4, TLR5, TLR6, TLR7,
TLX2, TM2D1, TM2D2, TM2D3, TM4SF1, TM4SF19, TM4SF4, TM4SF5, TM6SF2, TM7SF2, TM7SF3, TM9SF1, TM9SF2, TM9SF3, TM9SF4, TMA16, TMA7, TMBIM1, TMBIM4, TMBIM6, TMC1, TMC2, TMC3, TMC4, TMC5,
TMC6, TMC7, TMC8, TMCC1, TMCC2, TMCC3, TMCO1, TMCO2, TMCO4, TMCO5A, TMCO6, TMED1, TMED10, TMED2, TMED3, TMED4, TMED5, TMED7, TMED8, TMED9, TMEFF1, TMEFF2, TMEM100, TMEM101, TMEM102,
TMEM105, TMEM106A, TMEM106B, TMEM106C, TMEM107, TMEM108, TMEM109, TMEM11, TMEM115, TMEM116, TMEM117, TMEM120A, TMEM120B, TMEM121, TMEM121B, TMEM123, TMEM125, TMEM126A, TMEM126B, TMEM127, TMEM128, TMEM129, TMEM130, TMEM131, TMEM131L,
TMEM132A, TMEM132B, TMEM132C, TMEM132E, TMEM134, TMEM135, TMEM138, TMEM140, TMEM141, TMEM143, TMEM144, TMEM145, TMEM147, TMEM14A, TMEM14B, TMEM14C, TMEM150A, TMEM150B, TMEM151B, TMEM154, TMEM156, TMEM158, TMEM160, TMEM161A, TMEM161B,
TMEM163, TMEM164, TMEM165, TMEM167A, TMEM167B, TMEM168, TMEM169, TMEM17, TMEM170A, TMEM170B, TMEM171, TMEM175, TMEM177, TMEM178A, TMEM178B, TMEM179, TMEM179B, TMEM18, TMEM181, TMEM182, TMEM183A, TMEM184A, TMEM184B, TMEM184C, TMEM185A,
TMEM185B, TMEM186, TMEM187, TMEM191B, TMEM191C, TMEM192, TMEM198, TMEM200A, TMEM200B, TMEM200C, TMEM201, TMEM203, TMEM204, TMEM205, TMEM207, TMEM208, TMEM209, TMEM210, TMEM212, TMEM213, TMEM214, TMEM216, TMEM217, TMEM218, TMEM219,
TMEM220, TMEM221, TMEM222, TMEM223, TMEM225B, TMEM229B, TMEM230, TMEM231, TMEM232, TMEM234, TMEM235, TMEM236, TMEM237, TMEM238, TMEM239, TMEM242, TMEM243, TMEM244, TMEM245, TMEM248, TMEM25, TMEM250, TMEM252, TMEM253, TMEM254,
TMEM255B, TMEM256, TMEM256-PLSCR3, TMEM258, TMEM259, TMEM26, TMEM260, TMEM263, TMEM265, TMEM266, TMEM267, TMEM268, TMEM271, TMEM272, TMEM273, TMEM275, TMEM278, TMEM33, TMEM35B, TMEM37, TMEM38A, TMEM38B, TMEM39A, TMEM39B, TMEM40,
TMEM41A, TMEM41B, TMEM42, TMEM43, TMEM44, TMEM45A, TMEM45B, TMEM47, TMEM50A, TMEM50B, TMEM51, TMEM52, TMEM52B, TMEM53, TMEM54, TMEM59, TMEM59L, TMEM60, TMEM61, TMEM62, TMEM63A, TMEM63B, TMEM63C, TMEM64, TMEM65,
TMEM67, TMEM68, TMEM69, TMEM70, TMEM71, TMEM72, TMEM74, TMEM74B, TMEM78, TMEM79, TMEM80, TMEM82, TMEM86A, TMEM87A, TMEM87B, TMEM89, TMEM8B, TMEM9, TMEM91, TMEM92, TMEM94, TMEM95, TMEM97, TMEM98, TMEM9B,
TMF1, TMIE, TMIGD2, TMIGD3, TMLHE, TMOD1, TMOD2, TMOD3, TMOD4, TMPO, TMPPE, TMPRSS11A, TMPRSS11D, TMPRSS11E, TMPRSS11F, TMPRSS12, TMPRSS13, TMPRSS2, TMPRSS3, TMPRSS4, TMPRSS5, TMPRSS6, TMPRSS7, TMSB10, TMSB15A,
TMSB15B, TMSB4X, TMT1A, TMT1B, TMTC1, TMTC2, TMTC3, TMTC4, TMUB1, TMUB2, TMX1, TMX2, TMX3, TMX4, TNC, TNFAIP1, TNFAIP2, TNFAIP3, TNFAIP6, TNFAIP8, TNFRSF10A, TNFRSF10B, TNFRSF10C, TNFRSF10D, TNFRSF11A,
TNFRSF11B, TNFRSF12A, TNFRSF13B, TNFRSF13C, TNFRSF14, TNFRSF18, TNFRSF19, TNFRSF1A, TNFRSF1B, TNFRSF21, TNFRSF6B, TNFRSF8, TNFRSF9, TNFSF10, TNFSF12, TNFSF13, TNFSF14, TNFSF15, TNFSF18, TNFSF8, TNFSF9, TNIK, TNIP1, TNIP2, TNK1,
TNK2, TNKS, TNKS2, TNN, TNNC1, TNNC2, TNNI1, TNNI2, TNNI3, TNNI3K, TNNT1, TNNT2, TNNT3, TNPO1, TNPO2, TNPO3, TNRC18, TNRC6A, TNRC6B, TNRC6C, TNS1, TNS2, TNS3, TNS4, TNXB,
TOB1, TOB2, TOE1, TOGARAM1, TOGARAM2, TOLLIP, TOM1, TOM1L1, TOM1L2, TOMM20, TOMM20L, TOMM22, TOMM34, TOMM40, TOMM40L, TOMM5, TOMM6, TOMM7, TOMM70, TONSL, TOP1, TOP1MT, TOP2A, TOP2B, TOP3A,
TOP3B, TOP6BL, TOPAZ1, TOPBP1, TOPORS, TOR1A, TOR1AIP1, TOR1AIP2, TOR1B, TOR2A, TOR3A, TOR4A, TOX, TOX2, TOX3, TOX4, TP53, TP53AIP1, TP53BP1, TP53BP2, TP53I11, TP53I13, TP53I3, TP53INP1, TP53INP2,
TP53RK, TP53TG5, TP63, TP73, TPBG, TPBGL, TPCN1, TPCN2, TPD52, TPD52L1, TPD52L2, TPGS1, TPGS2, TPH2, TPI1, TPK1, TPM1, TPM2, TPM3, TPM4, TPMT, TPP1, TPP2, TPPP, TPR,
TPRA1, TPRG1, TPRG1L, TPRKB, TPRN, TPRX1, TPSG1, TPST1, TPST2, TPT1, TPX2, TRA2A, TRA2B, TRABD, TRABD2A, TRABD2B, TRAC, TRADD, TRAF1, TRAF2, TRAF3, TRAF3IP2, TRAF4, TRAF5, TRAF6,
TRAF7, TRAFD1, TRAIP, TRAJ4, TRAJ48, TRAJ52, TRAJ6, TRAJ61, TRAJ7, TRAK1, TRAK2, TRAM1, TRAM1L1, TRAM2, TRANK1, TRAP1, TRAPPC1, TRAPPC10, TRAPPC11, TRAPPC12, TRAPPC13, TRAPPC14, TRAPPC2, TRAPPC2B, TRAPPC2L,
TRAPPC3, TRAPPC3L, TRAPPC4, TRAPPC5, TRAPPC6A, TRAPPC6B, TRAPPC8, TRAPPC9, TRARG1, TRAT1, TRAV1-2, TRAV10, TRAV12-2, TRAV13-1, TRAV13-2, TRAV17, TRAV18, TRAV2, TRAV21, TRAV24, TRAV25, TRAV26-2, TRAV3, TRAV34, TRAV36DV7,
TRAV4, TRAV40, TRAV41, TRAV5, TRAV6, TRAV8-1, TRAV8-3, TRAV8-6, TRAV9-2, TRBJ2-1, TRBJ2-2, TRBV13, TRBV14, TRBV20-1, TRBV20OR9-2, TRBV23-1, TRBV27, TRBV30, TRBV5-7, TRBV6-2, TRBV7-3, TRDJ3, TRDMT1, TREH, TREM1,
TREML1, TREML2, TRERF1, TREX1, TREX2, TRGJ1, TRGV1, TRGV10, TRGV4, TRGV5, TRGV8, TRGV9, TRHDE, TRHR, TRIAP1, TRIB1, TRIB2, TRIB3, TRIL, TRIM11, TRIM13, TRIM14, TRIM15, TRIM16, TRIM16L,
TRIM17, TRIM2, TRIM21, TRIM22, TRIM23, TRIM24, TRIM25, TRIM26, TRIM27, TRIM28, TRIM29, TRIM3, TRIM32, TRIM33, TRIM34, TRIM35, TRIM36, TRIM37, TRIM38, TRIM39, TRIM4, TRIM41, TRIM42, TRIM44, TRIM45,
TRIM46, TRIM47, TRIM49B, TRIM49D1, TRIM5, TRIM52, TRIM54, TRIM55, TRIM56, TRIM58, TRIM59, TRIM6, TRIM6-TRIM34, TRIM62, TRIM63, TRIM65, TRIM66, TRIM67, TRIM68, TRIM69, TRIM7, TRIM71, TRIM8, TRIM9, TRIO,
TRIOBP, TRIP10, TRIP11, TRIP12, TRIP13, TRIP4, TRIP6, TRIQK, TRIR, TRIT1, TRMO, TRMT1, TRMT10A, TRMT10B, TRMT10C, TRMT11, TRMT112, TRMT13, TRMT1L, TRMT2A, TRMT2B, TRMT44, TRMT5, TRMT6, TRMT61A,
TRMT61B, TRMT9B, TRMU, TRNAU1AP, TRNP1, TRNT1, TROAP, TRPA1, TRPC1, TRPC3, TRPC4, TRPC4AP, TRPC6, TRPC7, TRPM1, TRPM2, TRPM4, TRPM6, TRPM7, TRPM8, TRPS1, TRPT1, TRPV1, TRPV2, TRPV3,
TRPV4, TRPV6, TRRAP, TRUB1, TRUB2, TSACC, TSBP1, TSC1, TSC2, TSC22D1, TSC22D2, TSC22D3, TSC22D4, TSEN15, TSEN2, TSEN34, TSEN54, TSFM, TSG101, TSGA10, TSGA13, TSHR, TSHZ1, TSHZ2, TSHZ3,
TSKS, TSKU, TSLIG1, TSLIG2, TSLIG3A, TSLIG3B, TSLIG3C, TSLP, TSN, TSNARE1, TSNAX, TSNAX-DISC1, TSNAXIP1, TSPAN1, TSPAN10, TSPAN11, TSPAN12, TSPAN13, TSPAN14, TSPAN15, TSPAN16, TSPAN17, TSPAN18, TSPAN19, TSPAN2,
TSPAN3, TSPAN31, TSPAN33, TSPAN4, TSPAN5, TSPAN6, TSPAN7, TSPAN9, TSPEAR, TSPO, TSPOAP1, TSPYL1, TSPYL2, TSPYL4, TSPYL5, TSR1, TSR2, TSR3, TSSC4, TSSK1B, TSSK3, TSSK6, TST, TSTD1, TSTD2,
TSTD3P, TTBK1, TTBK2, TTC1, TTC12, TTC13, TTC14, TTC16, TTC17, TTC19, TTC21A, TTC21B, TTC22, TTC23, TTC23L, TTC24, TTC27, TTC28, TTC29, TTC3, TTC31, TTC32, TTC33, TTC34, TTC36,
TTC38, TTC39A, TTC39B, TTC39C, TTC4, TTC5, TTC6, TTC7A, TTC7B, TTC8, TTC9, TTC9B, TTC9C, TTF1, TTF2, TTI1, TTI2, TTK, TTL, TTLL1, TTLL11, TTLL12, TTLL13, TTLL3, TTLL4,
TTLL5, TTLL6, TTLL7, TTLL9, TTN, TTPA, TTPAL, TTYH2, TTYH3, TUB, TUBA1A, TUBA1B, TUBA1C, TUBA4A, TUBA4B, TUBA8, TUBAL3, TUBB, TUBB2A, TUBB2B, TUBB3, TUBB4A, TUBB4B, TUBB6, TUBB8,
TUBD1, TUBE1, TUBG1, TUBG2, TUBGCP2, TUBGCP3, TUBGCP4, TUBGCP5, TUBGCP6, TUFM, TUFT1, TULP2, TULP3, TULP4, TUNAR, TUSC1, TUSC2, TUSC3, TUT1, TUT4, TUT7, TVP23A, TVP23B, TVP23C, TWF1,
TWF2, TWIST1, TWIST2, TWNK, TWSG1, TXK, TXLNA, TXLNB, TXLNG, TXN, TXN2, TXNDC11, TXNDC12, TXNDC15, TXNDC16, TXNDC17, TXNDC5, TXNDC9, TXNIP, TXNL1, TXNL4A, TXNL4B, TXNRD1, TXNRD2, TXNRD3,
TYK2, TYMP, TYMS, TYMSOS, TYRO3, TYRP1, TYSND1, TYW1, TYW1B, TYW2, TYW3, TYW5, TZMP1, U2AF1, U2AF1L4, U2AF2, U2SURP, UACA, UAP1, UAP1L1, UBA1, UBA2, UBA3, UBA5, UBA52,
UBA6, UBA7, UBAC1, UBAC2, UBALD1, UBALD2, UBAP1, UBAP1L, UBAP2, UBAP2L, UBASH3B, UBB, UBC, UBE2A, UBE2B, UBE2C, UBE2D1, UBE2D2, UBE2D3, UBE2D4, UBE2E1, UBE2E2, UBE2E3, UBE2F, UBE2F-SCLY,
UBE2G1, UBE2G2, UBE2H, UBE2I, UBE2J1, UBE2J2, UBE2K, UBE2L3, UBE2L5, UBE2L6, UBE2M, UBE2N, UBE2O, UBE2Q1, UBE2Q2, UBE2R2, UBE2S, UBE2T, UBE2V1, UBE2V2, UBE2W, UBE2Z, UBE3A, UBE3B, UBE3C,
UBE3D, UBE4A, UBE4B, UBFD1, UBIAD1, UBL3, UBL4A, UBL5, UBL7, UBLCP1, UBN1, UBN2, UBOX5, UBP1, UBQLN1, UBQLN2, UBQLN4, UBR1, UBR2, UBR3, UBR4, UBR5, UBR7, UBTD1, UBTD2,
UBTF, UBXN1, UBXN10, UBXN11, UBXN2A, UBXN2B, UBXN4, UBXN6, UBXN7, UBXN8, UCHL1, UCHL3, UCHL5, UCK1, UCK2, UCKL1, UCN, UCN2, UCP1, UCP2, UEVLD, UFC1, UFD1, UFL1, UFM1,
UFSP1, UFSP2, UGCG, UGDH, UGGT1, UGGT2, UGP2, UGT1A10, UGT1A5, UGT1A6, UGT2B15, UGT2B4, UGT2B7, UGT3A2, UGT8, UHMK1, UHRF1, UHRF2, UIMC1, ULBP1, ULBP2, ULBP3, ULK1, ULK2, ULK3,
ULK4, UMAD1, UMODL1, UMPS, UNC119, UNC119B, UNC13A, UNC13B, UNC13C, UNC13D, UNC45A, UNC45B, UNC50, UNC5A, UNC5B, UNC5CL, UNC5D, UNC79, UNC80, UNC93A, UNC93B1, UNCX, UNG, UNK, UNKL,
UPF1, UPF2, UPF3A, UPF3B, UPK1A, UPK1B, UPK2, UPK3A, UPK3B, UPK3BL1, UPP1, UPP2, UPRT, UQCC1, UQCC2, UQCC3, UQCC4, UQCC5, UQCC6, UQCR10, UQCR11, UQCRB, UQCRC1, UQCRC2, UQCRH,
UQCRQ, URB1, URB2, URGCP, URGCP-MRPS24, URI1, URM1, UROD, UROS, USB1, USE1, USF1, USF2, USF3, USH1C, USH1G, USH2A, USHBP1, USO1, USP1, USP10, USP11, USP12, USP13, USP14,
USP15, USP16, USP17L18, USP17L24, USP18, USP19, USP2, USP20, USP21, USP22, USP24, USP25, USP27X, USP28, USP29, USP3, USP30, USP31, USP32, USP33, USP34, USP35, USP36, USP37, USP38,
USP39, USP4, USP40, USP41P, USP42, USP43, USP44, USP45, USP46, USP47, USP48, USP49, USP5, USP50, USP51, USP53, USP54, USP6NL, USP7, USP8, USP9X, USPL1, UST, UTP11, UTP14A,
UTP15, UTP18, UTP20, UTP23, UTP25, UTP3, UTP4, UTP6, UTRN, UTS2B, UVRAG, UVSSA, UXS1, UXT, VAC14, VAMP1, VAMP2, VAMP3, VAMP4, VAMP5, VAMP7, VAMP8, VANGL1, VANGL2, VAPA,
VAPB, VARS1, VARS2, VASH1, VASH2, VASN, VASP, VAT1, VAT1L, VAV1, VAV2, VAV3, VAX1, VAX2, VBP1, VCAM1, VCF1, VCF2, VCL, VCP, VCPIP1, VCPKMT, VDAC1, VDAC2, VDAC3,
VDR, VEGFA, VEGFB, VEGFC, VEGFD, VENTX, VEPH1, VEZF1, VEZT, VGF, VGLL1, VGLL3, VGLL4, VHL, VILL, VIM, VIP, VIPAS39, VIPR1, VIRMA, VIT, VKORC1, VKORC1L1, VLDLR, VMA12,
VMA21, VMA22, VMAC, VMO1, VMP1, VN1R2, VNN1, VNN2, VNN3P, VOPP1, VPS11, VPS13A, VPS13B, VPS13C, VPS13D, VPS16, VPS18, VPS25, VPS26A, VPS26B, VPS26C, VPS28, VPS29, VPS33A, VPS33B,
VPS35, VPS35L, VPS36, VPS37A, VPS37B, VPS37C, VPS37D, VPS39, VPS41, VPS45, VPS4A, VPS4B, VPS50, VPS51, VPS52, VPS53, VPS54, VPS72, VPS8, VPS9D1, VRK1, VRK2, VRK3, VRTN, VSIG10,
VSIG10L, VSIG8, VSIR, VSNL1, VSTM2A, VSTM2L, VSTM4, VSTM5, VTA1, VTCN1, VTI1A, VTI1B, VTN, VWA1, VWA2, VWA3A, VWA3B, VWA5A, VWA5B1, VWA5B2, VWA7, VWA8, VWC2L, VWCE, VWDE,
VWF, VXN, WAC, WAPL, WARS1, WARS2, WAS, WASF1, WASF2, WASF3, WASHC2A, WASHC2C, WASHC3, WASHC4, WASHC5, WASL, WBP1, WBP11, WBP1L, WBP2, WBP2NL, WBP4, WDCP, WDFY1, WDFY2,
WDFY3, WDFY4, WDHD1, WDPCP, WDR1, WDR11, WDR12, WDR13, WDR17, WDR18, WDR19, WDR20, WDR24, WDR25, WDR26, WDR27, WDR3, WDR31, WDR33, WDR35, WDR36, WDR37, WDR38, WDR4, WDR41,
WDR43, WDR44, WDR45, WDR45B, WDR46, WDR47, WDR48, WDR5, WDR53, WDR54, WDR55, WDR59, WDR5B, WDR6, WDR62, WDR64, WDR7, WDR70, WDR72, WDR73, WDR74, WDR75, WDR76, WDR77, WDR81,
WDR82, WDR83, WDR83OS, WDR86, WDR87, WDR89, WDR90, WDR91, WDR93, WDSUB1, WDTC1, WEE1, WFDC1, WFDC11, WFDC12, WFDC13, WFDC2, WFDC3, WFDC6, WFDC8, WFIKKN1, WFS1, WHAMM, WHR1, WHRN,
WIF1, WIPF1, WIPF2, WIPF3, WIPI1, WIPI2, WIZ, WLS, WNK1, WNK2, WNK3, WNK4, WNT1, WNT10A, WNT10B, WNT11, WNT2, WNT2B, WNT3, WNT3A, WNT4, WNT5A, WNT5B, WNT6, WNT7A,
WNT7B, WNT8B, WNT9A, WNT9B, WRAP53, WRAP73, WRN, WRNIP1, WSB1, WSB2, WSCD1, WSCD2, WT1, WTAP, WTIP, WWC1, WWC2, WWC3, WWOX, WWP1, WWP2, WWTR1, XAB2, XAGE2, XAGE5,
XBP1, XCR1, XDH, XG, XIAP, XIRP2, XK, XKR4, XKR5, XKR6, XKR7, XKR8, XKR9, XKRX, XPA, XPC, XPNPEP1, XPNPEP3, XPO1, XPO4, XPO5, XPO6, XPO7, XPOT, XPR1,
XRCC1, XRCC2, XRCC3, XRCC4, XRCC5, XRCC6, XRN1, XRN2, XRRA1, XTBD1, XXYLT1, XYLB, XYLT1, XYLT2, YAE1, YAF2, YAP1, YARS1, YARS2, YBEY, YBX1, YBX2, YBX3, YDJC, YEATS2,
YEATS4, YES1, YIF1A, YIF1B, YIPF1, YIPF2, YIPF3, YIPF4, YIPF5, YIPF6, YIPF7, YJU2, YJU2B, YKT6, YLPM1, YME1L1, YOD1, YPEL1, YPEL2, YPEL3, YPEL4, YPEL5, YRDC, YTHDC1, YTHDC2,
YTHDF1, YTHDF2, YTHDF3, YWHAB, YWHAE, YWHAG, YWHAH, YWHAQ, YWHAZ, YY1, YY1AP1, ZACN, ZAR1L, ZBBX, ZBED1, ZBED11, ZBED2, ZBED3, ZBED4, ZBED5, ZBED6, ZBED8, ZBED8L, ZBP1, ZBTB1,
ZBTB10, ZBTB11, ZBTB12, ZBTB14, ZBTB16, ZBTB17, ZBTB18, ZBTB2, ZBTB20, ZBTB21, ZBTB22, ZBTB24, ZBTB25, ZBTB26, ZBTB3, ZBTB32, ZBTB33, ZBTB34, ZBTB35, ZBTB37, ZBTB38, ZBTB39, ZBTB4, ZBTB40, ZBTB41,
ZBTB42, ZBTB43, ZBTB44, ZBTB45, ZBTB46, ZBTB47, ZBTB48, ZBTB49, ZBTB5, ZBTB6, ZBTB7A, ZBTB7B, ZBTB7C, ZBTB8A, ZBTB8B, ZBTB9, ZC2HC1A, ZC2HC1C, ZC3H10, ZC3H11A, ZC3H11D, ZC3H12A, ZC3H12C, ZC3H12D, ZC3H13,
ZC3H14, ZC3H15, ZC3H18, ZC3H3, ZC3H4, ZC3H6, ZC3H7A, ZC3H7B, ZC3H8, ZC3HAV1, ZC3HAV1L, ZC3HC1, ZC4H2, ZCCHC10, ZCCHC12, ZCCHC14, ZCCHC17, ZCCHC18, ZCCHC2, ZCCHC24, ZCCHC3, ZCCHC4, ZCCHC7, ZCCHC8, ZCCHC9,
ZCRB1, ZCWPW1, ZCWPW2, ZDBF2, ZDHHC1, ZDHHC11, ZDHHC12, ZDHHC13, ZDHHC14, ZDHHC15, ZDHHC16, ZDHHC17, ZDHHC18, ZDHHC19, ZDHHC2, ZDHHC20, ZDHHC21, ZDHHC22, ZDHHC23, ZDHHC24, ZDHHC3, ZDHHC4, ZDHHC5, ZDHHC6, ZDHHC7,
ZDHHC8, ZDHHC9, ZEB1, ZEB2, ZER1, ZFAND1, ZFAND2A, ZFAND2B, ZFAND3, ZFAND4, ZFAND5, ZFAND6, ZFAT, ZFC3H1, ZFHX2, ZFHX3, ZFHX4, ZFP1, ZFP14, ZFP2, ZFP28, ZFP3, ZFP30, ZFP36, ZFP36L1,
ZFP36L2, ZFP37, ZFP41, ZFP57, ZFP62, ZFP64, ZFP69B, ZFP82, ZFP90, ZFP91, ZFP91-CNTF, ZFP92, ZFPL1, ZFPM1, ZFPM2, ZFR, ZFR2, ZFTA, ZFTRAF1, ZFX, ZFYVE1, ZFYVE16, ZFYVE19, ZFYVE21, ZFYVE26,
ZFYVE27, ZFYVE28, ZFYVE9, ZG16B, ZGLP1, ZGPAT, ZGRF1, ZHX1, ZHX1-C8orf76, ZHX2, ZHX3, ZIC2, ZIC3, ZIC4, ZKSCAN1, ZKSCAN2, ZKSCAN3, ZKSCAN4, ZKSCAN5, ZKSCAN7, ZKSCAN8, ZMAT1, ZMAT2, ZMAT3, ZMAT4,
ZMAT5, ZMIZ1, ZMIZ2, ZMPSTE24, ZMYM1, ZMYM2, ZMYM3, ZMYM4, ZMYM5, ZMYM6, ZMYND10, ZMYND11, ZMYND12, ZMYND15, ZMYND19, ZMYND8, ZNF10, ZNF100, ZNF101, ZNF106, ZNF107, ZNF112, ZNF114, ZNF117, ZNF12,
ZNF121, ZNF124, ZNF133, ZNF134, ZNF135, ZNF136, ZNF138, ZNF14, ZNF140, ZNF141, ZNF142, ZNF143, ZNF146, ZNF148, ZNF154, ZNF155, ZNF16, ZNF160, ZNF165, ZNF169, ZNF17, ZNF174, ZNF175, ZNF177, ZNF18,
ZNF180, ZNF181, ZNF182, ZNF184, ZNF185, ZNF189, ZNF19, ZNF195, ZNF197, ZNF2, ZNF20, ZNF200, ZNF202, ZNF205, ZNF207, ZNF211, ZNF212, ZNF213, ZNF214, ZNF215, ZNF217, ZNF219, ZNF22, ZNF221, ZNF222,
ZNF223, ZNF224, ZNF225, ZNF226, ZNF227, ZNF229, ZNF23, ZNF230, ZNF232, ZNF233, ZNF234, ZNF235, ZNF236, ZNF239, ZNF24, ZNF248, ZNF25, ZNF250, ZNF251, ZNF253, ZNF254, ZNF256, ZNF257, ZNF26, ZNF260,
ZNF263, ZNF264, ZNF266, ZNF267, ZNF268, ZNF273, ZNF274, ZNF275, ZNF276, ZNF277, ZNF28, ZNF280B, ZNF280C, ZNF280D, ZNF281, ZNF282, ZNF283, ZNF284, ZNF285, ZNF286A, ZNF286B, ZNF287, ZNF292, ZNF296, ZNF3,
ZNF30, ZNF300, ZNF302, ZNF304, ZNF311, ZNF316, ZNF317, ZNF318, ZNF319, ZNF32, ZNF320, ZNF321P, ZNF322, ZNF324, ZNF324B, ZNF326, ZNF329, ZNF331, ZNF333, ZNF334, ZNF335, ZNF337, ZNF33A, ZNF33B, ZNF34,
ZNF341, ZNF343, ZNF345, ZNF346, ZNF347, ZNF35, ZNF350, ZNF354A, ZNF354B, ZNF354C, ZNF358, ZNF362, ZNF365, ZNF366, ZNF367, ZNF37A, ZNF382, ZNF383, ZNF384, ZNF385A, ZNF385B, ZNF385C, ZNF385D, ZNF391, ZNF394,
ZNF395, ZNF396, ZNF397, ZNF398, ZNF404, ZNF407, ZNF408, ZNF41, ZNF410, ZNF414, ZNF415, ZNF416, ZNF417, ZNF418, ZNF419, ZNF420, ZNF423, ZNF425, ZNF426, ZNF428, ZNF429, ZNF43, ZNF430, ZNF431, ZNF432,
ZNF433, ZNF436, ZNF438, ZNF439, ZNF44, ZNF440, ZNF441, ZNF442, ZNF443, ZNF444, ZNF445, ZNF446, ZNF449, ZNF45, ZNF451, ZNF454, ZNF460, ZNF461, ZNF462, ZNF467, ZNF468, ZNF470, ZNF471, ZNF473, ZNF474,
ZNF48, ZNF480, ZNF483, ZNF484, ZNF485, ZNF486, ZNF487, ZNF488, ZNF490, ZNF491, ZNF492, ZNF493, ZNF496, ZNF497, ZNF500, ZNF501, ZNF502, ZNF503, ZNF506, ZNF507, ZNF510, ZNF511, ZNF511-PRAP1, ZNF512, ZNF512B,
ZNF513, ZNF514, ZNF516, ZNF517, ZNF518A, ZNF518B, ZNF519, ZNF521, ZNF524, ZNF525, ZNF526, ZNF527, ZNF528, ZNF529, ZNF530, ZNF532, ZNF536, ZNF540, ZNF543, ZNF544, ZNF546, ZNF547, ZNF548, ZNF549, ZNF550,
ZNF551, ZNF552, ZNF554, ZNF555, ZNF556, ZNF557, ZNF558, ZNF559, ZNF560, ZNF561, ZNF562, ZNF563, ZNF564, ZNF565, ZNF566, ZNF567, ZNF568, ZNF569, ZNF57, ZNF570, ZNF571, ZNF572, ZNF574, ZNF575, ZNF576,
ZNF577, ZNF578, ZNF579, ZNF580, ZNF581, ZNF582, ZNF583, ZNF584, ZNF585A, ZNF585B, ZNF586, ZNF587, ZNF587B, ZNF589, ZNF592, ZNF593, ZNF594, ZNF595, ZNF596, ZNF597, ZNF598, ZNF599, ZNF600, ZNF605, ZNF606,
ZNF607, ZNF608, ZNF609, ZNF610, ZNF611, ZNF613, ZNF614, ZNF615, ZNF616, ZNF618, ZNF619, ZNF620, ZNF621, ZNF622, ZNF623, ZNF624, ZNF625, ZNF625-ZNF20, ZNF626, ZNF627, ZNF628, ZNF629, ZNF630, ZNF638, ZNF639,
ZNF641, ZNF644, ZNF646, ZNF648, ZNF649, ZNF652, ZNF653, ZNF654, ZNF655, ZNF658, ZNF66, ZNF664, ZNF665, ZNF667, ZNF668, ZNF669, ZNF670, ZNF670-ZNF695, ZNF671, ZNF672, ZNF674, ZNF675, ZNF678, ZNF680, ZNF681,
ZNF682, ZNF684, ZNF687, ZNF688, ZNF689, ZNF69, ZNF691, ZNF692, ZNF695, ZNF696, ZNF697, ZNF699, ZNF7, ZNF70, ZNF700, ZNF701, ZNF703, ZNF704, ZNF705A, ZNF706, ZNF707, ZNF708, ZNF709, ZNF71, ZNF710,
ZNF711, ZNF713, ZNF714, ZNF716, ZNF717, ZNF718, ZNF721, ZNF724, ZNF726, ZNF727, ZNF730, ZNF732, ZNF736, ZNF737, ZNF738, ZNF74, ZNF740, ZNF746, ZNF747, ZNF749, ZNF750, ZNF75A, ZNF75D, ZNF76, ZNF761,
ZNF763, ZNF764, ZNF765, ZNF766, ZNF768, ZNF77, ZNF770, ZNF771, ZNF772, ZNF773, ZNF774, ZNF775, ZNF776, ZNF777, ZNF778, ZNF780A, ZNF780B, ZNF781, ZNF782, ZNF783, ZNF784, ZNF785, ZNF786, ZNF787, ZNF788P,
ZNF789, ZNF79, ZNF790, ZNF791, ZNF792, ZNF793, ZNF799, ZNF8, ZNF800, ZNF804A, ZNF804B, ZNF805, ZNF808, ZNF81, ZNF813, ZNF814, ZNF816, ZNF821, ZNF823, ZNF827, ZNF829, ZNF83, ZNF830, ZNF835, ZNF836,
ZNF837, ZNF839, ZNF84, ZNF841, ZNF843, ZNF844, ZNF845, ZNF846, ZNF850, ZNF852, ZNF853, ZNF860, ZNF862, ZNF865, ZNF875, ZNF878, ZNF879, ZNF880, ZNF888, ZNF891, ZNF90, ZNF91, ZNF92, ZNF93, ZNF98,
ZNF99, ZNFX1, ZNG1A, ZNG1B, ZNG1C, ZNG1E, ZNG1F, ZNHIT1, ZNHIT2, ZNHIT3, ZNHIT6, ZNRD2, ZNRF1, ZNRF2, ZNRF3, ZP1, ZP2, ZP3, ZPLD1, ZPR1, ZRANB2, ZRANB3, ZRSR2, ZSCAN1, ZSCAN10,
ZSCAN12, ZSCAN16, ZSCAN18, ZSCAN2, ZSCAN20, ZSCAN21, ZSCAN22, ZSCAN23, ZSCAN25, ZSCAN26, ZSCAN29, ZSCAN30, ZSCAN31, ZSCAN32, ZSCAN5A, ZSCAN9, ZSWIM1, ZSWIM2, ZSWIM3, ZSWIM4, ZSWIM5, ZSWIM6, ZSWIM7, ZSWIM8, ZSWIM9,
ZUP1, ZW10, ZWILCH, ZWINT, ZXDB, ZXDC, ZYG11A, ZYG11B, ZYX, ZZEF1, ZZZ3
